GO term: ribosomal large subunit biogenesis
Species: Candidozyma auris
Database: Gene Ontology annotations
Description: A cellular process that results in the biosynthesis of constituent macromolecules, assembly, and arrangement of constituent parts of a large ribosomal subunit; includes transport to the sites of protein synthesis.
Identifier: GO:0042273
Synonyms: ribosomal large subunit biogenesis and assembly
Parent terms: is a ribonucleoprotein complex biogenesis; part of ribosome biogenesis
Child terms with annotated genes: ribosomal large subunit assembly (1); maturation of LSU-rRNA (2)
Aspect: biological process
Evidence codes: IEA electronic annotation

Genes annotated directly: acts upstream of or within, IEA (4):
CJI97_000912, B9J08_000316, B9J08_003124, B9J08_005015

Further genes annotated to more specific terms (2):
- B9J08_004574
- B9J08_001434
